Organism: Homo sapiens
Source: Human Reference Atlas ASCT+B tables
Organ: placenta
References: PMID:8804361; https://doi.org/10.1155/2021/6662201; https://doi.org/10.1093/humrep/dem265; https://doi.org/10.1290/1071-2690(2001)037<0408:IOECFH>2.0.CO;2; https://doi.org/10.1093/oxfordjournals.humrep.a136040

Gene markers (3):
MCAM, PECAM1, VWF

Cell type: vascular endothelial cell, placenta
Located in: umbilical vein; umbilical arteries; cell island; chorionic plate vessel; stem villous vessel; placental blood vessel
